Disease: withdrawal disorder
Species: Mus musculus
Database: Rat Genome Database disease ontology annotations
Description: A substance-related disorder that occurs upon the abrupt discontinuation/separation or a decrease in dosage of the intake of medications, recreational drugs, and alcohol.
Identifier: DOID:0060001
Synonyms: Drug Withdrawal Symptom; drug withdrawal symptoms; Substance Withdrawal Syndrome; Substance Withdrawal Syndromes; Withdrawal Symptom; withdrawal symptoms
Parent terms: is a substance-related disorder
Child terms with annotated genes: alcohol withdrawal syndrome (47); opiate withdrawal syndrome (32); nicotine withdrawal syndrome (2); neonatal abstinence syndrome (6)
Evidence codes: IDA direct assay; IEP expression pattern; IMP mutant phenotype; ISO sequence orthology

Genes annotated directly (85):
- Adcy1 (adenylate cyclase 1): ISO from CTD PMID:16914643
- Adcy8 (adenylate cyclase 8): ISO from CTD PMID:16914643
- Adora1 (adenosine A1 receptor): ISO from CTD PMID:16226742
- Adora2a (adenosine A2a receptor): ISO from CTD PMID:14756803
- Ago2 (argonaute RISC catalytic subunit 2): ISO PMID:23927484
- Arc (activity regulated cytoskeletal-associated protein): IEP PMID:27730515; ISO PMID:19262551
- Arl6ip5 (ADP-ribosylation factor-like 6 interacting protein 5): ISO from CTD PMID:21600884
- Avp (arginine vasopressin): ISO PMID:21677651; ISO from CTD PMID:4040330
- Bdnf (brain derived neurotrophic factor): ISO from CTD PMID:12574402; ISO PMID:25392083 | treatment, IEP PMID:24682499
- Cacna1i (calcium channel, voltage-dependent, alpha 1I subunit): treatment, IEP PMID:25871318
- Camk4 (calcium/calmodulin-dependent protein kinase IV): ISO PMID:11181917
- Cckbr (cholecystokinin B receptor): ISO from CTD PMID:11880531
- Chrm5 (cholinergic receptor, muscarinic 5): ISO from CTD PMID:12154229
- Chrna5 (cholinergic receptor, nicotinic, alpha polypeptide 5): ISO from CTD PMID:18184829
- Chrna6 (cholinergic receptor, nicotinic, alpha polypeptide 6): ISO from CTD PMID:19644040
- Chrna7 (cholinergic receptor, nicotinic, alpha polypeptide 7): ISO from CTD PMID:18184829
- Chrnb2 (cholinergic receptor nicotinic beta 2 subunit): ISO from CTD PMID:18184829
- Chrnb4 (cholinergic receptor, nicotinic, beta polypeptide 4): ISO from CTD PMID:15537871
- Cnr1 (cannabinoid receptor 1): ISO from CTD PMID:18705688
- Comt (catechol-O-methyltransferase): susceptibility, ISO PMID:11900601
- Creb1 (cAMP responsive element binding protein 1): ISO PMID:11181917; ISO PMID:11331423; ISO PMID:16641242; 6 more | sexual dimorphism, ISO PMID:31042569 | treatment, IDA PMID:18772347; IDA PMID:24682499; IDA PMID:29713956
- Crh (corticotropin releasing hormone): ISO PMID:12782395; ISO from CTD PMID:12968131
- Crp (C-reactive protein, pentraxin-related): ISO from CTD PMID:12858318
- Drd1 (dopamine receptor D1): ISO PMID:20435100
- Drd2 (dopamine receptor D2): ISO from CTD PMID:17189962
- Faah (fatty acid amide hydrolase): ISO from CTD PMID:18705688
- Fmr1 (fragile X messenger ribonucleoprotein 1): ISO PMID:24810662
- Fos (Fos proto-oncogene, AP-1 transcription factor subunit): ISO from CTD PMID:15196791
- Fosb (Fos B proto-oncogene, AP-1 transcription factor subunit): ISO PMID:20438612
- Gad1 (glutamate decarboxylase 1): severity, ISO PMID:19111404 | sexual dimorphism, ISO PMID:15976529
- Gad2 (glutamic acid decarboxylase 2): ISO PMID:15976529
- Gnai1 (G protein subunit alpha i1): ISO from CTD PMID:12199159
- Gnao1 (guanine nucleotide binding protein, alpha O): ISO from CTD PMID:12199159
- Gnas (GNAS complex locus): ISO from CTD PMID:12199159
- Gria1 (glutamate receptor, ionotropic, AMPA1 (alpha 1)): ISO from CTD PMID:11404432; ISO PMID:18924138; ISO PMID:19084907 | ameliorates, ISO PMID:12511956
- Gria2 (glutamate receptor, ionotropic, AMPA2 (alpha 2)): ISO from CTD PMID:12511956
- Grin2a (glutamate receptor, ionotropic, NMDA2A (epsilon 1)): ISO from CTD PMID:12878694 | severity, ISO PMID:23113297
- Grin2b (glutamate receptor, ionotropic, NMDA2B (epsilon 2)): severity, ISO PMID:23113297
- Grin3a (glutamate receptor ionotropic, NMDA3A): treatment, ISO PMID:34413203
- Gucy1a1 (guanylate cyclase 1, soluble, alpha 1): severity, ISO PMID:23113297
- Gucy1b1 (guanylate cyclase 1, soluble, beta 1): severity, ISO PMID:23113297
- Hcrt (hypocretin): ISO from CTD PMID:20738730 | severity, ISO PMID:21621370
- Hcrtr1 (hypocretin (orexin) receptor 1): ISO from CTD PMID:20667500
- Hrh1 (histamine receptor H1): ISO from CTD PMID:8870037
- Hrh2 (histamine receptor H2): ISO from CTD PMID:8870037
- Hsp90aa1 (heat shock protein 90, alpha (cytosolic), class A member 1): ISO PMID:22860061
- Htr1a (5-hydroxytryptamine (serotonin) receptor 1A): ISO PMID:19060480
- Htr2a (5-hydroxytryptamine (serotonin) receptor 2A): ISO PMID:18801381; ISO PMID:19060480; ISO PMID:26031442 | treatment, IMP PMID:28082900; ISO PMID:12398913
- Htr2c (5-hydroxytryptamine (serotonin) receptor 2C): ISO from CTD PMID:17105947; ISO PMID:26031442
- Ifna2 (interferon alpha 2): ISO from CTD PMID:2449543
- Kdm4c (lysine (K)-specific demethylase 4C): susceptibility, ISO PMID:22072270
- Mapk1 (mitogen-activated protein kinase 1): ISO from CTD PMID:17549049; ISO PMID:23035088; ISO PMID:25711798 | treatment, IDA PMID:18772347
- Mapk3 (mitogen-activated protein kinase 3): ISO from CTD PMID:17549049; ISO PMID:23035088; ISO PMID:25711798 | treatment, IDA PMID:18772347
- Mmp9 (matrix metallopeptidase 9): ISO from CTD PMID:20519536
- Ngf (nerve growth factor): ISO PMID:16252071; ISO PMID:18639986; ISO PMID:21392176
- Nos2 (nitric oxide synthase 2, inducible): ISO from CTD PMID:19751225
- Nptx2 (neuronal pentraxin 2): ISO from CTD PMID:19084905
- Npy (neuropeptide Y): ISO from CTD PMID:16952158
- Npy2r (neuropeptide Y receptor Y2): ISO from CTD PMID:18828811
- Nr3c1 (nuclear receptor subfamily 3, group C, member 1): ISO PMID:27397864
- Ntrk2 (neurotrophic tyrosine kinase, receptor, type 2): IDA PMID:29139560
- Oprd1 (opioid receptor, delta 1): ISO from CTD PMID:2415332
- Oprk1 (opioid receptor, kappa 1): ISO from CTD PMID:20232057; ISO PMID:30075159 | treatment, ISO PMID:22515275
- Oprl1 (opioid receptor-like 1): ISO from CTD PMID:11027224
- Oprm1 (opioid receptor, mu 1): severity, ISO PMID:26692286
- Pdyn (prodynorphin): ISO PMID:30818133; ISO PMID:9045086
- Per1 (period circadian clock 1): ISO from CTD PMID:20738730
- Per2 (period circadian clock 2): ISO from CTD PMID:20434889
- Per3 (period circadian clock 3): ISO from CTD PMID:20738730
- Pnoc (prepronociceptin): ISO from CTD PMID:10680585
- Pomc (pro-opiomelanocortin-alpha): ISO from CTD PMID:15689546
- Ppp1r1b (protein phosphatase 1, regulatory inhibitor subunit 1B): treatment, ISO PMID:25604667
- Prkg2 (protein kinase, cGMP-dependent, type II): severity, ISO PMID:23113297
- Prl (prolactin): ISO from CTD PMID:9037573 | treatment, ISO PMID:6932063
- Ptger3 (prostaglandin E receptor 3 (subtype EP3)): treatment, ISO PMID:10708732
- Ren1 (renin 1 structural): ISO from CTD PMID:28415
- Rhoa (ras homolog family member A): ISO from CTD PMID:30158054
- Runx2 (runt related transcription factor 2): ISO from CTD PMID:30158054
- Slc6a1 (solute carrier family 6 (neurotransmitter transporter, GABA), member 1): ISO from CTD PMID:14598306; ISO PMID:15976529
- Slc6a4 (solute carrier family 6 (neurotransmitter transporter, serotonin), member 4): ISO from CTD PMID:17000009
- Smad1 (SMAD family member 1): ISO from CTD PMID:30158054
- Smad5 (SMAD family member 5): ISO from CTD PMID:30158054
- Smurf1 (SMAD specific E3 ubiquitin protein ligase 1): ISO from CTD PMID:30158054
- Tacr1 (tachykinin receptor 1): ISO from CTD PMID:7692360
- Th (tyrosine hydroxylase): ISO PMID:20973778

Further genes annotated to more specific terms (43):
Gabra1, Gdnf, Grin2c, Gabrg2, Npy1r, Cartpt, Galr1, Ptgs2, Cyp2c38, Calm1, Egr1, Gfra1, Slc29a1, Cacna1d, Bmal1, Calm2, Fkbp5, Tat, Grin2d, Cck, Tdo2, Calm3, Fyn, Il6, Cry2,
Dbi, Src, Cry1, Grin1, Tnf, Clock, Gal, Trpv1, Cyp2b10, Npy5r, Bad, Tlr2, Slc1a2, Slc6a3, Drd4, Crhbp, Nr3c2, Tph2
